Organism: Homo sapiens
Source: Enrichr library DepMap CRISPR GeneDependency CellLines 2023
Set type: genes whose CRISPR knockout reduces the fitness of a cancer cell line
Resource: https://depmap.org/

Genes (411):
AARS2, AASDHPPT, ABHD15, ADAT2, ADAT3, ALX3, AMBRA1, ANAPC13, ANKRD49, ARHGAP11A, ARID1A, ARID4B, ARPC2, ASCC3, ASH2L, ASNS, ASPM, ATF7, ATP5MC2, ATP5MG, ATXN10, B3GALT6, B3GAT3, BARD1, BLTP2,
BRD1, BRD2, C18ORF21, C19orf25, C9orf78, CACYBP, CARM1, CCDC12, CCDC144A, CCDC51, CCDC6, CCDC93, CCNF, CD2BP2, CDC42SE1, CDH2, CDIN1, CDK5RAP3, CDK6, CHCHD3, CHTF18, CHTF8, CLCC1, CNPY2, COASY,
COG2, COIL, CSK, CTAGE9, CTDNEP1, CUL2, CUL4B, CWC25, CWF19L1, CXXC1, DCP2, DDA1, DDRGK1, DDX1, DDX19A, DICER1, DIDO1, DNAJC21, DNLZ, DPH1, DPH6, DPY19L2, DPY30, DROSHA, DSCC1,
EARS2, EDC4, EED, EEFSEC, EHMT2, EIF3K, EIF5AL1, EIF5B, ELAVL1, ELF2, EMC1, EMC2, EMC4, EMC6, ENDOG, ENO1, EPC2, ESCO2, EXT1, EXT2, EXTL3, FAAP100, FAAP20, FAM50A, FAM91A1,
FANCF, FANCI, FANCL, FANCM, FARS2, FBXO42, FERMT2, FGFR1, FIS1, FOXO3, FRS2, GADD45GIP1, GANAB, GCN1, GET4, GFM1, GGA3, GJA3, GLMN, GLRX3, GLRX5, GOLGA6B, GOLGA6D, GOLGA6L6, GOLGA8R,
GPAT2, GPI, GTF3C6, H2AC7, H2BC18, H3C11, HAPLN2, HAPSTR1, HEATR3, HECTD1, HEXIM1, HJV, HNRNPA1, HNRNPA2B1, HOXD13, HS2ST1, HSD17B10, HSD17B12, HSF1, HSP90AA1, HSPA14, HUS1, IGF1R, IGLON5, ILK,
IMMT, ING1, INHBE, INTS10, INTS14, INTS15, ISCA1, ITGAV, ITGB5, JMJD6, JTB, KAT7, KATNB1, KCTD10, KDM5A, KDM8, KDSR, KIF22, KLF16, KMT2D, KPNA4, KRABD5, KRAS, KRTAP9-6, LARP4,
LARS2, LCMT1, LENG8, LIG1, LMNA, LSM12, LSM14A, MAEA, MARCHF5, MARCHF9, MATR3, MBTPS2, MEAF6, MED7, METTL1, MGAT1, MGAT2, MIX23, MMGT1, MOGS, MRE11, MRPL12, MRPL13, MRPL17, MRPL23,
MRPL28, MRPL47, MRPL48, MRPL58, MRPS18B, MRPS2, MRPS25, MRPS26, MRPS27, MRPS28, MRPS6, MRPS9, MT2A, MTF1, MYG1, MZT2A, NAA35, NACA2, NAF1, NARS2, NASP, NCKAP1, NCOA4, NDE1, NDUFA13,
NEK1, NFRKB, NISCH, NKAPD1, NR2C2AP, NRDC, NUDT16L1, NUP188, NUP35, NUP58, ODR4, OR1E2, OR4K1, OR4N2, ORC3, OST4, OTUD5, PABIR1, PALB2, PDCL, PDCL3, PDZK1, PHF12, PI4KB, PIGM,
PIK3R4, PITRM1, PKN2, PMVK, PNISR, POC1A, POGZ, POLE3, POLQ, POLR3D, PPP1R35, PPP2R2A, PRCC, PRDM10, PRKAR1A, PRKRIP1, PRPF39, PSMG1, PSTK, PTK2, QRSL1, RAB6A, RANBP3, RARS2, RASA4,
RBM10, RGP1, RHPN1, RICTOR, RMND5A, RNF40, RNF41, RPL41, RPP25L, RPRD1B, RPUSD4, RSRC2, RTRAF, SAMD4B, SAP130, SCAF4, SCG5, SCNM1, SEC62, SEPHS2, SEPSECS, SETD2, SETDB1, SFTA2, SHOC2,
SIVA1, SLC25A28, SLC25A38, SLC25A46, SLC2A1, SLC35B2, SMARCA4, SMARCC1, SMARCC2, SMCHD1, SNAI1, SNAP29, SOX10, SPAG5, SPCS1, SPICE1, SPNS1, SPTSSA, SRRM2, SSR2, STARD7, STK11, STT3A, SUZ12, SVBP,
TADA2A, TAFAZZIN, TECR, TEDC1, TEDC2, TEFM, TFAP4, TIMM8A, TLN1, TMCO6, TMEM11, TMEM230, TMEM41B, TNPO1, TOMM70, TOR2A, TOX4, TPRKB, TRAPPC13, TRAPPC2L, TRIR, TRMT10C, TRMT6, TRMT61A, TRNAU1AP,
TSC22D2, TSLIG3B, TTC14, TUBB4B, TUBD1, TUBE1, TUFM, TWNK, TXNDC17, TXNRD1, UBA5, UBA6, UBE2S, UBE2T, UBR5, UCHL5, UFC1, UFL1, UFM1, UFSP2, UNC50, UQCR11, USP1, USP17L10, USP17L13,
UTP14A, VCL, VEZF1, VEZT, VPS16, VPS36, VPS4A, VPS52, VPS54, VTI1B, WAC, WAPL, WARS2, WDR26, WDR4, WDR48, WDR73, WWTR1, XRCC2, XYLT2, YEATS2, ZC3H13, ZC3H3, ZEB2, ZFC3H1,
ZFP36L2, ZFX, ZNF143, ZNF217, ZNF273, ZNF468, ZNF511, ZNF593, ZNF730, ZNF91, ZW10

Gene set: HS-Sch-2
